# TEC (tec protein tyrosine kinase)

Organism: Homo sapiens
Source: KEA3, GTEx.coexp library
Content: genes co-expressed with the kinase across GTEx samples

Co-expressed genes (300):
SNRPB, SAILR, CDT1, RAD54B, TET3, FCRLA, PLCG2, EDEM1, LINC01307, NPAT, XKR6, LINC00618, CLECL1, BRCA2, CCR7, UBE2C, LPXN, BATF, HMGB2, TTF2, IRAG2, MCM5, STAP1, EBI3, TNFRSF17,
FDXACB1, ESCO2, OTULIN, NEIL3, MBD2, TLR10, PIF1, ATP7A, RFC5, CENPA, SKA1, PGK1, DGUOK-AS1, CD226, TNFAIP8, TOPBP1, EXO1, GPR55, PAICS, NUSAP1, CDCA4, CKS1B, CD48, TBC1D22A, IKZF3,
SPN, P2RY8, KDM2B, AFTPH, DAPP1, CSTF3-DT, LY75, MND1, SKAP1, APOBEC3H, IL23R, PIK3CD-AS2, IL7, TSPAN33, NAT10, CENPM, DTL, POLD1, BORA, CCT8, IKZF2, ZUP1, IRF4, RCC2, ZNF878,
SYNGR2, CSK, TIFA, SERBP1, LINC00426, STK4, RFC3, PPAN, BLNK, TCF19, TMSB4X, IFNA2, LNPEP, ZNF296, TMEM131L, RFC2, CCR8, XXYLT1-AS2, PGAM1, ZNF292, RUMY1, RAD18, CCDC26, PAX5, KIF11,
CD79A, BTK, MYO1G, ZNF267, PCLAF, ZNF430, ZNF318, EML2-AS1, NCAPD2, ITGA4, MCOLN2, IL9R, LINC01058, CRYBG1, LINC01694, MAP4K1, IFIH1, MOB1A, AICDA, TET2, MIR5195, ENO1, FBXO46, SNHG31, INCENP,
HLA-DRA, LINC00158, CDC23, HMHB1, NFKB1, TNFRSF8, NCOA3, WDR76, PTBP3, BARD1, NEUROG2, TICRR, SLX4IP, IL4I1, SNORA62, PNOC, MCM3, FANCD2, TLR7, P2RY10, OAS3, OAS2, SUZ12, PCNA, NUP210,
LINC01806, DLGAP4-AS1, RAD51AP1, GPR174, PPIH, RHOH, CLEC17A, RORA-AS1, MREG, MIS18BP1, POU2AF1, LINC00996, SLAMF6, NUP205, LINC01215, BTLA, ALG10, SINHCAF, CD40, CCNF, ACTR3, DDB2, LINC01572, UBL7-DT, DOCK2,
TNFSF11, SCARNA9, SCIMP, MYBL2, POLQ, GINS2, CLEC2D, E2F7, KCTD5, SGO1, GCSAM, GM2A, CNOT9, MIR3142HG, TCAF2, PLEKHF2, DEPDC1B, TAP1, LINC01749, LINC02909, CDK1, CEPT1, ATAD5, HCP5, ZCCHC7,
ANGPTL6, PTPN22, MASTL, NRAS, GNGT2, HLA-DQA1, MIR155HG, RUMY2, GLYATL1B, FCER2, CD82, MACC1, APOBEC3G, RRM2, WDHD1, MTFR2, BMAL2, LMNB1, WNT10A, CDCA7, EED, KIFC1, SMCO2, MAD2L1, SLC60A2,
TP53, ARF6, GID8, REL, LINC02539, MIR210HG, LTA, LRBA, SLAMF1, MALT1, IL21R, POLE2, OAS1, LGALS14, MIR210, SH3KBP1, NOD2, BCL2L10, LINC01732, SPIB, ZC3H12D, ALG10B, TNFRSF13B, PRIM1, ORC1,
CD58, TNFSF9, UBR5, TYMS, TCL1A, APELA, ZNF724, EZH2, RMI2, IRF5, CD80, CENPH, CD70, TNF, HJURP, STIL, ARPC2, SLAMF7, TDG, PI4K2B, TNFRSF13C, HELLS, PMAIP1, RUMY4, TMPO,
WDFY4, LINC01056, TRAF1, BFSP2, MRE11, GPR15, MIR4432HG, XRCC2, NFKBIE, AP1S3, MIR3681HG, CLNK, DUSP2, MKI67, CAPZA1, CENPK, B3GNT2, HLA-DQB1, FAM111B, KIF18B, APEX2, MCM2, AURKB, TMEM277P, EME1
